MYH-associated polyposis
Homo sapiens, Enrichr library Rare Diseases AutoRIF ARCHS4 Predictions

Set type: genes associated with a disease
Resource: https://amp.pharm.mssm.edu/geneshot/

Genes (200):
CAPRIN1, ZDHHC5, SFPQ, FLNA, NOP9, ZC3H7B, RAB35, TRRAP, HNRNPU, SYNCRIP, NSD1, WDR1, HIRA, GANAB, FAM168B, SNRNP200, TRAF7, ACTR2, BUB1B, EIF3A, SND1, SMARCD1, TAOK2, NCAPD3, TM9SF3,
UPF1, HUWE1, CARM1, NUP98, ACIN1, TOPBP1, GPR107, SLC7A1, TRAPPC10, BLTP2, UGGT1, TAF15, GATAD2A, CD2AP, PRKDC, PHRF1, AHCY, LMNB2, NSD2, HSPA9, HDGF, ZFP91, NAA50, PIP5K1A, FUBP3,
SMG5, NDST1, ARCN1, ASPM, TASOR2, CLTC, ILF3, U2AF2, ARHGAP11A, LRPPRC, FAM120A, PDIA4, ANLN, RACGAP1, ARFGEF2, KIFC1, TCF20, HDLBP, YBX1, ANKRD52, LASP1, G3BP1, WDR5, RAD23B, CDC42BPB,
LRRC59, MYBBP1A, PTPN11, ATAD2, PI4K2B, NCAPG2, CAD, HTT, MGAT4B, ZNF664, TRIP12, NUP205, POLR2A, EIF4G1, FBXL19, NUP153, STK24, CNOT1, SEPTIN9, RALGAPB, XPO1, CCAR2, MLEC, STT3B, AKT1,
SLC1A5, CANX, DDX42, IPO7, VCP, CKAP5, MOGS, SLC4A2, AP3D1, SZRD1, CLIC4, APH1A, NONO, SSRP1, SUPT6H, SMC4, SRSF1, HNRNPAB, KDM5C, PLCB3, SMPD4, TPX2, EIF4B, RBM12, SEC61A1,
OSBP, TFDP1, UBR4, UBE3C, HNRNPUL1, ISY1-RAB43, ATXN2L, SPAG5, MYH9, ACTN4, HEATR1, SP1, SEC16A, CTNNA1, SENP3, HYOU1, TMPO, SF3B3, PRPF19, FOXM1, ABL1, DHX9, INTS1, HNRNPL, HCFC1,
CHD4, ASCC3, ATP13A3, ACLY, SLC39A7, UBP1, SERBP1, USP7, PTBP1, GTF3C1, NCAPD2, KDM3B, UBTF, FLII, ZDHHC20, DDB1, DHX37, EEF2, PRRC2A, EIF3B, TNPO1, LARP1, PSMD3, CEP55, TPM4,
LMNB1, HNRNPA2B1, TRIM28, PANK3, ABCC1, IPO5, ARHGAP35, PRPF8, RANGAP1, XPOT, PKM, KPNB1, DIDO1, NEMP1, GCN1, SURF4, KHSRP, INCENP, RCC2, CTNND1, ETF1, ICMT, NACC1, MCM4, CALR
